Organism: Rattus norvegicus
Source: Alliance of Genome Resources disease annotations
Evidence codes: IAGP association of genotype and phenotype; IEA electronic annotation

Associated genes (6):
- Calr (calreticulin): implicated via orthology, IEA based on CALR (Hsa)
- Cpb2 (carboxypeptidase B2): marker via orthology, IEA based on CPB2 (Hsa)
- Mpl (MPL proto-oncogene, thrombopoietin receptor): implicated via orthology, IEA based on MPL (Hsa)
- Il1b (interleukin 1 beta): implicated via orthology, IEA based on IL1B (Hsa)
- Jak2 (Janus kinase 2): implicated, IAGP PMID:22467227 | implicated via orthology, IEA based on JAK2 (Hsa)
- Thpol1 (thrombopoietin like 1): implicated via orthology, IEA based on THPO (Hsa)

Further genes annotated to more specific terms (7):
Cd36, Cd40lg, Elane, Myb, Sh2b3, Vcam1, Vwf

Disease: thrombocytosis
A blood platelet disease that is characterized by the presence of high platelet counts in the blood.
Identifier: DOID:2228
Synonyms: thrombocythaemia; thrombocythemia; thrombocythemias; thrombocytoses
Parent terms: is a myeloid neoplasm; is a blood platelet disease
Child terms with annotated genes: essential thrombocythemia (11)
